sister chromatid biorientation
Bos taurus, Gene Ontology annotations

The cell cycle process in which sister chromatids establish stable attachments to microtubules emanating from opposite spindle poles.

Identifier: GO:0031134
Synonyms: chromosome biorientation; sister kinetochore biorientation
Parent terms: is a attachment of spindle microtubules to kinetochore; part of sister chromatid segregation
Child terms with annotated genes: mitotic sister chromatid biorientation (1)
Aspect: biological process
Evidence codes: IEA electronic annotation

Genes annotated directly (1):
- RB1 (RB transcriptional corepressor 1): involved in, IEA

Further genes annotated to more specific terms (1):
AURKB
